Organism: Homo sapiens
Source: ChEA3 tissue library, pancreas
Content: genes co-expressed with the factor in samples of this tissue

Co-expressed genes (300):
IKZF3, CRLF3, MEFV, ANKRD36BP2, FBXW7, RP11-403I13.4, ARHGAP15, CCDC66, C9orf78, ARL11, TCEANC, PHACTR1, IRF4, RNF168, RASGRP4, NCKAP1L, IGSF6, METTL25, ZNF75A, BCL11B, CCDC91, RIPOR2, DOK2, NLRC3, RO60,
POC1B, CTB-159G17.4, GMFG, CLEC7A, SCIMP, RP11-44F14.1, SDCCAG8, DOCK8, RP11-632K20.7, RCSD1, ZNF430, AC005086.3, CNTRL, ZEB2, SLAMF6, SETDB2, SHE, MYO1F, TRAF3IP3, H2BC4, CR1, CRPPA, APOBEC3G, NFATC3, PYHIN1,
PSTPIP1, GPR18, NHSL2, ZFP91-CNTF, BANP, CFP, TRIM38, P2RY13, CEP85L, SWT1, GVINP1, AFF3, CCDC7, PAX5, ZNF490, SLA, GPR65, PTPN22, RSRC1, SCLT1, AL356053.1, ZNF766, LY9, ZNF573, GIMAP2,
SNX20, H2AC20, AGTPBP1, ANKRD44, STK17B, LRRC37A15P, IL16, DOCK2, TASL, CTB-133G6.1, CYTIP, PRAM1, UTS2, LAX1, PIK3R5, H2BC15, ABHD18, ARHGAP25, CCR4, C1orf162, AC009950.1, TLR10, LST1, GNLY, IKZF1,
ANKAR, GIMAP7, PTPRCAP, TNFSF8, AKNA, SIGLEC14, PRELID2, FLACC1, SP140, MYO1G, ZRSR2, SASH3, SANBR, KLRK1, ELF2, TBX21, FCN1, OMA1, RHOH, RFTN2, GIMAP1, DPY19L1P1, FGR, MATK, TYROBP,
FAM78A, JAML, UBASH3A, IPCEF1, PTPRC, FCRL6, EFCAB13, SSH2, TAGAP, STK4, RNF125, GMEB1, RP11-437B10.1, ITK, THEMIS2, EVI2B, CD2, CD52, DCLRE1C, APOBEC3D, LSP1, AL078584.1, CD28, MAN1A2, DNASE1L3,
CXCR2, GPALPP1, GIMAP4, H2AC8, MITD1, CD48, WAS, SH2D1A, GZMH, FYB1, RELL1, EVI2A, CYTH4, TIPE2, ARHGAP9, HCLS1, STK10, PIK3CG, NKG7, SUZ12P1, NCF1, CARD8, IRAG2, LCP2, GAPT,
PHC3, SKAP1, LY86, ZC3H6, ZNF101, HACD4, ZNF652, ABI3, USP3, ABRAXAS1, BTLA, SIGLEC9, KLF2, ZNF366, BTN3A2, RP11-313P13.4, RP11-582E3.4, ZCCHC7, PHF11, C19orf38, MNDA, SP110, APBB1IP, AIF1, MORC3,
SNX29P2, GYPB, TRAT1, PILRA, CD160, FBXL13, ZNF831, JAK2, CLEC10A, GZMB, LILRA4, FCGR3A, THEMIS, CST7, NCF4, ZNF701, PLEK, BMS1P7, PRKCB, NCR1, DISC1, TAOK3, PTPN6, GIMAP5, CCL14,
TRGC2, RASSF2, STAP1, GZMA, CEACAM21, BBOF1, CEACAM3, BCL11A, BCLAF3, GPR174, CD247, FABP4, CCR6, KLRB1, ROCK1, CX3CR1, CD37, YOD1, BNIP2, CWF19L2, TRAC, CALHM6, ZNF765, BTK, SPI1,
CD3E, MIER1, LILRA2, ZNF586, PRF1, PHOSPHO1, FLI1, LRRC25, YY1AP1, GPSM3, SP100, FAM107A, TMEM71, ANKRD12, ZNF136, FPR1, GDAP2, NKAP, RUNX3, RP11-75L1.2, ZEB1, SH2D3C, ERG, BIN2, PEAK3,
CDYL, GIMAP6, CD244, H4C13, TIFAB, ZNF557, P2RY10, IRF8, GFOD1, SPTA1, CSF3R, SLC4A1, H4C2, IL2RB, LCP1, FASLG, GYPA, CCL4, BRWD1, ZBTB25, MARCHF1, AC093642.5, CD180, ZNF567, SAMSN1

Transcription factor: ZNF394 (zinc finger protein 394)
